Organism: Homo sapiens
Source: DSigDB
Evidence: PubChem bioassay activity

Targets (6):
- GNAI1 (G protein subunit alpha i1)
- GMNN (geminin DNA replication inhibitor): Potency 18.3564 uM
- RGS4 (regulator of G protein signaling 4)
- EHMT2 (euchromatic histone lysine methyltransferase 2): Potency 35.4813 uM
- RGS12 (regulator of G protein signaling 12)
- POLB (DNA polymerase beta): Potency 22.3872 uM

Compound: 3,5-Dibromo-L-tyrosine
